# Severe Sepsis

Organism: Homo sapiens
Source: Enrichr library DisGeNET
Set type: genes associated with a disease
Resource: https://www.disgenet.org

Genes (102):
ACE, ADAM10, ADAMTS13, ADM, ADORA2A, ADORA2B, AMBP, ANGPT1, ANGPT2, APOE, AQP5, AVP, AZU1, BCL2, BCL2L11, BID, BPI, CASP1, CASP12, CASP3, CD14, CFB, COPD, CSF3, CXCL2,
CXCL8, CXCR2, DEFA1, DEFA3, DEFB4A, DEFB4B, F2R, F3, F5, GTS, HAMP, HMGB1, HMOX1, HSPA1A, HSPA1B, HSPA1L, HSPA2, HSPA4, IFNA2, IFNG, IL10, IL15, IL17A, IL17D, IL18,
IL1RN, IL23A, IL27, IL6, IL7, IRAK1, IRAK3, IRGM, LBP, LCN2, LTA, MAPK1, MAPK3, MBL2, MIF, MIR146A, MMP9, MYDGF, MYLK, NFE2L2, NOS2, NOS3, NOX1, P2RX7, PC,
PER1, PGAP3, PRH1, PRH2, PROC, PROCR, RETN, S1PR3, SERPINE1, SH2D1A, SLC17A5, TFPI, TGFB1, TGFBI, TIMP1, TLR1, TLR2, TLR4, TMSB4X, TNF, TNFRSF1A, TNFRSF1B, TRAF6, TREM1, UCP2,
VWF, WNT5A
